# PMC3573729-nl3042917 Si 005.xlsx-OWY Overlap With ANOVA-YOUNG OCT4 POU5F1

Organism: Homo sapiens
Source: Enrichr library Rummagene transcription factors
Set type: gene sets mined from supplementary tables of open-access papers
Resource: https://rummagene.com/

Genes (125):
- GGA2 (golgi associated, gamma adaptin ear containing, ARF binding protein 2)
- TMEM145 (transmembrane protein 145)
- SORBS1 (sorbin and SH3 domain containing 1)
- HSPA2 (heat shock protein family A (Hsp70) member 2)
- POU6F1 (POU class 6 homeobox 1)
- GRSF1 (G-rich RNA sequence binding factor 1)
- ZNF526 (zinc finger protein 526)
- R3HCC1L (R3H domain and coiled-coil containing 1 like)
- RXRA (retinoid X receptor alpha)
- GPRIN1 (G protein regulated inducer of neurite outgrowth 1)
- ATP2B2 (ATPase plasma membrane Ca2+ transporting 2)
- SMAD7 (SMAD family member 7)
- WWP1 (WW domain containing E3 ubiquitin protein ligase 1)
- CALR3 (calreticulin 3)
- RPS20 (ribosomal protein S20)
- ANK2 (ankyrin 2)
- IL20RA (interleukin 20 receptor subunit alpha)
- DUSP6 (dual specificity phosphatase 6)
- PRKACB (protein kinase cAMP-activated catalytic subunit beta)
- INPPL1 (inositol polyphosphate phosphatase like 1)
- ADCY3 (adenylate cyclase 3)
- FNDC3B (fibronectin type III domain containing 3B)
- CCL25 (C-C motif chemokine ligand 25)
- KIF21B (kinesin family member 21B)
- MLKL (mixed lineage kinase domain like pseudokinase)
- SCNN1A (sodium channel epithelial 1 subunit alpha)
- PDRG1 (p53 and DNA damage regulated 1)
- RNASEH2A (ribonuclease H2 subunit A)
- CTBP2 (C-terminal binding protein 2)
- ASAH2 (N-acylsphingosine amidohydrolase 2)
- RASSF1 (Ras association domain family member 1)
- GATAD2A (GATA zinc finger domain containing 2A)
- BORCS6 (BLOC-1 related complex subunit 6)
- FRMD6 (FERM domain containing 6)
- RASGRP1 (RAS guanyl releasing protein 1)
- PRMT3 (protein arginine methyltransferase 3)
- ACTB (actin beta)
- GPC4 (glypican 4)
- SELENOP (selenoprotein P)
- CTSS (cathepsin S)
- NANP (N-acetylneuraminic acid phosphatase)
- TRERF1 (transcriptional regulating factor 1)
- TTLL3 (tubulin tyrosine ligase like 3)
- GSN (gelsolin)
- POMGNT2 (protein O-linked mannose N-acetylglucosaminyltransferase 2 (beta 1,4-))
- PPM1F (protein phosphatase, Mg2+/Mn2+ dependent 1F)
- L3HYPDH (trans-L-3-hydroxyproline dehydratase)
- ATXN7L1 (ataxin 7 like 1)
- KCNN3 (potassium calcium-activated channel subfamily N member 3)
- PLOD1 (procollagen-lysine,2-oxoglutarate 5-dioxygenase 1)
- ATP1A1 (ATPase Na+/K+ transporting subunit alpha 1)
- LETMD1 (LETM1 domain containing 1)
- SLCO4C1 (solute carrier organic anion transporter family member 4C1)
- SLC30A7 (solute carrier family 30 member 7)
- MEIS1 (Meis homeobox 1)
- MYH9 (myosin heavy chain 9)
- PIM2 (Pim-2 proto-oncogene, serine/threonine kinase)
- NDE1 (nudE neurodevelopment protein 1)
- TBCEL (tubulin folding cofactor E like)
- HNRNPDL (heterogeneous nuclear ribonucleoprotein D like)
- SASH1 (SAM and SH3 domain containing 1)
- RAB30 (RAB30, member RAS oncogene family)
- TSPAN14 (tetraspanin 14)
- VAV3 (vav guanine nucleotide exchange factor 3)
- CDC42EP3 (CDC42 effector protein 3)
- MNAT1 (MNAT1 component of CDK activating kinase)
- TEKT5 (tektin 5)
- KLHL20 (kelch like family member 20)
- WNT8A (Wnt family member 8A)
- ATP9B (ATPase phospholipid transporting 9B)
- TRIM33 (tripartite motif containing 33)
- HYAL2 (hyaluronidase 2)
- NOB1 (NIN1 (RPN12) binding protein 1 homolog)
- CEP78 (centrosomal protein 78)
- ACVR1B (activin A receptor type 1B)
- TNK2 (tyrosine kinase non receptor 2)
- RXRG (retinoid X receptor gamma)
- EVC (EvC ciliary complex subunit 1)
- YPEL5 (yippee like 5)
- SS18 (SS18 subunit of BAF chromatin remodeling complex)
- MACROH2A1 (macroH2A.1 histone)
- ZKSCAN1 (zinc finger with KRAB and SCAN domains 1)
- IMPA2 (inositol monophosphatase 2)
- DGKZ (diacylglycerol kinase zeta)
- PROX2 (prospero homeobox 2)
- CCNY (cyclin Y)
- AMT (aminomethyltransferase)
- MTCH1 (mitochondrial carrier 1)
- ALDH2 (aldehyde dehydrogenase 2 family member)
- DTWD2 (DTW motif tRNA-uridine aminocarboxypropyltransferase 2)
- SNX9 (sorting nexin 9)
- NPHP1 (nephrocystin 1)
- PEX6 (peroxisomal biogenesis factor 6)
- SLC2A1 (solute carrier family 2 member 1)
- ZC3HAV1 (zinc finger CCCH-type containing, antiviral 1)
- DDX42 (DEAD-box helicase 42)
- SPRED2 (sprouty related EVH1 domain containing 2)
- HK3 (hexokinase 3)
- SCPEP1 (serine carboxypeptidase 1)
- VAMP1 (vesicle associated membrane protein 1)
- TAF1C (TATA-box binding protein associated factor, RNA polymerase I subunit C)
- SKIL (SKI like proto-oncogene)
- SORT1 (sortilin 1)
- FBXL5 (F-box and leucine rich repeat protein 5)
- BCAT2 (branched chain amino acid transaminase 2)
- GABRG1 (gamma-aminobutyric acid type A receptor subunit gamma1)
- CD2 (CD2 molecule)
- CD160 (CD160 molecule)
- AGO2 (argonaute RISC catalytic component 2)
- DFFA (DNA fragmentation factor subunit alpha)
- BAZ2A (bromodomain adjacent to zinc finger domain 2A)
- SLC39A4 (solute carrier family 39 member 4)
- PNPLA1 (patatin like domain 1, omega-hydroxyceramide transacylase)
- KCNRG (potassium channel regulator)
- PTGS1 (prostaglandin-endoperoxide synthase 1)
- SATB1 (SATB homeobox 1)
- MAN2C1 (mannosidase alpha class 2C member 1)
- MLLT6 (MLLT6, PHD finger containing)
- USP49 (ubiquitin specific peptidase 49)
- SLC20A2 (solute carrier family 20 member 2)
- SUGT1 (SGT1 assembly cochaperone of MIS12 kinetochore complex)
- SLC6A6 (solute carrier family 6 member 6)
- CST3 (cystatin C)
- BUB1 (BUB1 mitotic checkpoint serine/threonine kinase)
- SLC44A3 (solute carrier family 44 member 3)

Study: PMC3573729
